bone trabecula formation
Canis lupus familiaris, Gene Ontology annotations

The process of creating a trabecula in the bone. A trabecula is a tissue element in the form of a small beam, strut or rod.

Identifier: GO:0060346
Synonyms: bone trabeculation; skeletal trabecula formation; skeletal trabeculation
Parent terms: is a trabecula formation; part of skeletal system morphogenesis; part of bone trabecula morphogenesis
Aspect: biological process
Evidence codes: IEA electronic annotation

Genes annotated directly (1):
- FBN2 (fibrillin 2): involved in, IEA
